Organism: Homo sapiens
Source: Harmonizome dataset GO Biological Process Annotations 2023
Set type: biological process
Association: gene-biological process associations from curated gene annotations
Measurement: association by literature curation

Genes (18):
- CYP1A1 (cytochrome P450 family 1 subfamily A member 1)
- CYP1A2 (cytochrome P450 family 1 subfamily A member 2)
- CYP1B1 (cytochrome P450 family 1 subfamily B member 1)
- CYP2A13 (cytochrome P450 family 2 subfamily A member 13)
- CYP2A6 (cytochrome P450 family 2 subfamily A member 6)
- CYP2A7 (cytochrome P450 family 2 subfamily A member 7)
- CYP2B6 (cytochrome P450 family 2 subfamily B member 6)
- CYP2C18 (cytochrome P450 family 2 subfamily C member 18)
- CYP2C19 (cytochrome P450 family 2 subfamily C member 19)
- CYP2C8 (cytochrome P450 family 2 subfamily C member 8)
- CYP2C9 (cytochrome P450 family 2 subfamily C member 9)
- CYP2E1 (cytochrome P450 family 2 subfamily E member 1)
- CYP2F1 (cytochrome P450 family 2 subfamily F member 1)
- CYP2J2 (cytochrome P450 family 2 subfamily J member 2)
- CYP2S1 (cytochrome P450 family 2 subfamily S member 1)
- CYP4A11 (cytochrome P450 family 4 subfamily A member 11)
- CYP4F12 (cytochrome P450 family 4 subfamily F member 12)
- CYP4F2 (cytochrome P450 family 4 subfamily F member 2)

Gene set: epoxygenase P450 pathway
The chemical reactions and pathways by which arachidonic acid is converted to other compounds including epoxyeicosatrienoic acids and dihydroxyeicosatrienoic acids. (Gene Ontology, GO_0019373)
Link: http://amigo.geneontology.org/amigo/term/GO_0019373
